Organism: Homo sapiens
Source: UniBind robust binding sites (part 4 of 4)
Method: ChIP-seq peaks with a well-placed motif match, within 1000 bases of a transcription start site; from most of the collection's experiments

Genes with a site, most supported first, continued:
USP38-DT, GAB1, SMARCA5, ANAPC10, ABCE1, ENSG00000285713, OTUD4, ENSG00000151611, ZNF827, LSM6, PRMT9, LRBA, RPS3A, SH3D19, FBXW7, MIR4453HG, MIR4453, TRIM2, ENSG00000288637, MND1, TLR2P1, DCHS2, PLRG1, CTSO, GRIA2,
GASK1B, TMEM144, C4orf46, ETFDH, PPID, PSME2P3, NAF1, TMA16, TMEM192, CPE, CBR4, ENSG00000251445, CLCN3, HPF1, LINC02275, ENSG00000198948, AADAT, HMGB2, ENSG00000288728, SAP30-DT, SPATA4, SPCS3, SPCS3-AS1, ENSG00000289149, NEIL3,
DCTD, CDKN2AIP, TRAPPC11, RWDD4, LINC02363, AC099343.2, ENSG00000254233, CENPU, ACSL1, SLC25A4, SNX25, CFAP97, LRP2BP, ANKRD37, UFSP2, CFAP96, TLR3, ENSG00000249539, FRG1, FRG1-DT, SDHA, CCDC127, ENSG00000260774, ENSG00000286001, EXOC3,
ENSG00000221990, SLC9A3-OT1, ENSG00000225138, ZDHHC11B, LOC124906471, BRD9, TRIP13, SLC12A7, TERLR1, CLPTM1L, ENSG00000286388, LPCAT1, ENSG00000271119, ENSG00000291055, ENSG00000188002, SDHAP3, MRPL36, NDUFS6, ICE1, ICE1-DT, NSUN2, SRD5A1, TENT4A, MTRR, FASTKD3,
CCT5, ATPSCKMT, CMBL, MARCHF6, MARCHF6-DT, ROPN1L, ENSG00000250600, ENSG00000250106, DNAH5, TRIO, OTULIN, OTULIN-DT, ZNF622, ENSG00000289112, GUSBP1, C5orf22, DROSHA, ZFR, SUB1, LOC124900957, ENSG00000290548, TTC23L, TTC23L-AS1, RAD1, BRIX1,
SKP2, LMBRD2, NADK2, NIPBL, NIPBL-DT, CPLANE1, CPLANE1-AS1, NUP155, WDR70, OSMR, ENSG00000249740, RICTOR, ENSG00000289196, DAB2, ENSG00000289699, TTC33, PRKAA1, ENSG00000288911, RPL37, RIMOC1, FBXO4, ENSG00000177738, ENSG00000251131, ANXA2R, ANXA2R-AS1,
ZBTB35, HMGCS1, NNT, ENSG00000248092, MRPS30, MRPS30-DT, PELO-AS1, ITGA2, ITGA2-AS1, ARL15, ENSG00000288957, SNX18, PLPP1, IL6ST, IL6ST-DT, ANKRD55-AS1, ANKRD55, MAP3K1, GPBP1, PLK2, PDE4D, PDE4D-AS1, DEPDC1B, ENSG00000287434, ELOVL7,
KIF2A, ENSG00000288643, DIMT1, IPO11, ADAMTS6, TRIM23, TRAPPC13, SHLD3, SREK1, AC025442.1, TILRLS, PIK3R1, CCNB1, AC010273.2, CENPH, ENSG00000280187, KGD4, CCDC125, MARVELD2, OCLN, GTF2H2C, MCCC2, CARTPT, MRPS27, TNPO1,
ENSG00000249085, LOC340090, ANKRA2, UTP15, ARHGEF28, ENC1, ENSG00000271714, AC116337.4, ANKRD31, HMGCR, AC008897.2, ENSG00000242198, CERT1, POLK, ANKDD1B, POC5, IQGAP2, F2RL1, ENSG00000289924, AGGF1, ENSG00000285000, ZBED3, ZBED3-AS1, PDE8B, WDR41,
TBCA, AP3B1, SCAMP1, SCAMP1-AS1, ARSB, DMGDH, BHMT2, JMY, HOMER1, TENT2, MTX3, ZFYVE16, ENSG00000289317, FAM151B, FAM151B-DT, RASGRF2, ENSG00000251450, ZCCHC9, CKMT2-AS1, ATG10, RPS23, XRCC4, TMEM167A, COX7C, RASA1,
CCNH, ENSG00000285190, ENSG00000289462, TMEM161B, TMEM161B-DT, POLR3G, MBLAC2, ADGRV1, AC123595.1, AC123595.2, ARRDC3, NR2F1, SLF1, KIAA0825, AC025766.1, ARSK, SKIC3, GPR150, RFESD, ENSG00000250362, CAST, AC009126.1, RIOK2, AC008883.3, RGMB,
RGMB-AS1, CHD1, LOC100289230, FAM174A, FAM174A-DT, PAM, FBXL17, ENSG00000286503, FER, PJA2, MAN2A1, SLC25A46, WDR36, AC008572.1, STARD4, STARD4-AS1, NREP, ENSG00000224032, SNORA13, APC, DCP2, MCC, TRIM36, TMED7, TMED7-TICAM2,
ATG12, AP3S1, COMMD10, ENSG00000271918, SEMA6A, DMXL1, ENSG00000249494, TNFAIP8, SRFBP1, LOX, SNX2, SNX24, PPIC, ENSG00000249996, CSNK1G3, ALDH7A1, PHAX, LMNB1, LMNB1-DT, PRRC1, ISOC1, HINT1, LYRM7, CDC42SE2, RAPGEF6,
FNIP1, ENSG00000273217, ENSG00000279584, ACSL6, P4HA2, SLC22A4, SLC22A5, MIR3936HG, IRF1, RAD50, IL13, KIF3A, LEAP2, AFF4, AFF4-DT, ZCCHC10, ENSG00000287054, VDAC1, AC008608.2, CDKL3, UBE2B, ENSG00000273345, XTBD1, JADE2, SEC24A,
SAR1B, CAMLG, C5orf24, TXNDC15, PCBD2, ENSG00000279799, PITX1, PITX1-AS1, AC008406.3, MACROH2A1, AC026691.1, TGFBI, SMAD5, ENSG00000275646, HNRNPA0, BRD8, KIF20A, HSPA9, ENSG00000280987, SNHG4, MATR3, PAIP2, SLC23A1, DNAJC18, UBE2D2,
AC008667.1, PSD2-AS1, PURA, LOC124900193, CYSTM1, PFDN1, AC008438.2, ANKHD1, ANKHD1-DT, EIF4EBP3, SRA1, IK, NDUFA2, MIR3655, HARS2, HARS1, VTRNA1-3, PCDHB2, PCDHGB1, AC005618.3, DIAPH1, ENSG00000228737, RELL2, DELE1, GNPDA1,
ENSG00000280047, SPRY4, LINC01844, NR3C1, YIPF5, KCTD16, PRELID2, SH3RF2, GRXCR2, LARS1, TCERG1, SPINK9, FBXO38, ENSG00000247199, SH3TC2, MIR584, SH3TC2-DT, ABLIM3, MIR145, PPARGC1B, HMGXB3, TIGD6, TCOF1, CD74, ENSG00000254333,
RBM22, DCTN4, SMIM3, TNIP1, ENSG00000289970, ANXA6, AC008641.1, GM2A, SLC36A1, SPARC, G3BP1, ATOX1, LOC100652758, GLRA1, SAP30L, SAP30L-AS1, LARP1, FAXDC2, CNOT8, GEMIN5, MRPL22, HAVCR2, MED7, THG1L, LSM11,
CLINT1, RNF145, AC134043.2, UBLCP1, ENSG00000288764, PWWP2A, CCNJL, ZBED8, MIR3142HG, HMMR, NUDCD2, MAT2B, PANK3, SPDL1, NPM1, FBXW11, ENSG00000288799, STK10, LOC105377727, DUSP1, LOC105377730, ENSG00000288737, RPL26L1, RPL26L1-AS1, ATP6V0E1,
CREBRF, BNIP1, ENSG00000253172, STC2, ENSG00000253428, LINC01484, LINC01485, NSG2, SFXN1, CPLX2, THOC3, CLTB, RNF44, TSPAN17, UIMC1, FGFR4, RAB24, PRELID1, MXD3, GRK6, PRR7, ENSG00000246334, PDLIM7, DDX41, FAM193B,
ENSG00000272459, RMND5B, NHP2, ENSG00000289726, HNRNPAB, ENSG00000289390, CLK4, ZNF354A, RUFY1, HNRNPH1, ENSG00000250999, CANX, HMGB3P22, CBY3, MAML1, MGAT4B, SQSTM1, MRNIP, MRNIP-DT, RNF130, CNOT6, ZFP62, LINC01962, ENSG00000250222, AC008443.4,
AC008443.9, TRIM41, MIR4638, RACK1, SNORD95, TRIM52, ENSG00000248275, EXOC2, ENSG00000271727, ENSG00000289842, FOXQ1, WRNIP1, SERPINB9, SERPINB6, LINC01011, NQO2, NQO2-AS1, RIPK1, ENSG00000272277, BPHL, LINC02525, PSMG4, SLC22A23, PXDC1, RPS25P7,
ECI2, ECI2-DT, AL136309.4, RPP40, LYRM4-AS1, AL031123.5, RREB1, SSR1, DSP, DSP-AS1, SNRNP48, TXNDC5, SLC35B3, ENSG00000285219, GCNT2, PAK1IP1, C6orf52, TMEM14C, TMEM14B, TMEM14B-DT, ENSG00000272162, ELOVL2, ELOVL2-AS1, TMEM170B, LOC101928253,
AL157373.2, HIVEP1, NOL7, ENSG00000261071, MCUR1, ENSG00000285639, AL353152.2, JARID2, ENSG00000271888, DTNBP1, CAP2, NUP153, ENSG00000272269, KIF13A, NHLRC1, DEK, LNC-LBCS, E2F3, ENSG00000289981, CDKAL1, SOX4, AL512380.2, NRSN1, DCDC2, MRS2,
ALDH5A1, TDP2, ACOT13, C6orf62, LINC02828, GMNN, SLC17A2, LINC02980, H4C2, H3C2, H3C3, HFE, H2AC6, H2BC4, H2BC5, ENSG00000289117, H4C4, ENSG00000216331, H3C4, H4C5, H2BC8, H2AC8, H3C7, H3C9P, BTN3A2,
HMGN4, LOC105374988, ABT1, LINC00240, GUSBP2, H2BC11, H2AC11, POM121L2, ZNF391, LINC01012, H2BC13, H2AC13, H3C10, H2BC15, H2AC15, H2BC17, H2AC17, AL358933.1, ZSCAN16-AS1, ZKSCAN8, ENSG00000176933, ZSCAN9, ZKSCAN4, ZSCAN12, SCAND3,
SCAND3-AS1, ENSG00000287279, ENSG00000225173, LINC01623, ENSG00000224157, TRIM27, ENSG00000204709, AL645939.5, ENSG00000227262, HLA-K, HLA-A, ENSG00000227766, POLR1H, POLR1HASP, ENSG00000278773, PPP1R11, TRIM39, HCG18, ENSG00000270604, HLA-E, PRR3, GNL1, ABCF1, ENSG00000290047, ATAT1,
C6orf136, DHX16, NRM, MDC1, TUBB, FLOT1, ENSG00000272273, HCG20, GTF2H4, ENSG00000288473, VARS2, MUC22, PSORS1C1, TCF19, CCHCR1, HCG27, AL662844.4, MICA, MICB, DDX39B, DDX39B-AS1, SNORD84, AIF1, PRRC2A, ENSG00000289375,
APOM, BAG6, C6orf47, CSNK2B, GPANK1, ABHD16A, DDAH2, MSH5, CLIC1, MSH5-SAPCD1, ENSG00000235663, VWA7, VARS1, LSM2, HSPA1B, ENSG00000289829, SNORD48, SNHG32, NEU1, SLC44A4, EHMT2-AS1, C2, EHMT2, ZBTB12, ENSG00000244255,
CFB, SKIC2, NELFE, WHR1, DXO, ATF6B, FKBPL, PPT2, PPT2-EGFL8, LOC100507547, ENSG00000285085, GPSM3, TAP2, ENSG00000250264, TAP1, PSMB9, LINC03219, ENSG00000289559, BRD2, SLC39A7, RNY4P10, RXRB, HCG25, ENSG00000289975, PFDN6,
WDR46, MIR6834, TAPBP, DAXX, KIFC1, CUTA, LEMD2, HMGA1, ENSG00000288879, SMIM29, SMIM29-AS1, NUDT3, RPS10, RPS10-NUDT3, ILRUN, ILRUN-AS1, SNRPC, TAF11, ZNF76, DEF6, PPARD, FANCE, RPL10A, TEAD3, FKBP5,
SRPK1, MAPK14, KCTD20, PXT1, STK38, SRSF3, PPIL1, C6orf89, MTCH1, PIM1, TBC1D22B, TMEM217, TMEM217B, RNF8, CMTR1, CCDC167, ENSG00000204110, BTBD9, GLO1, SAYSD1, LINC01276, FOXP4, FOXP4-AS1, TFEB, ENSG00000124593,
FRS3, PRICKLE4, USP49, BYSL, MED20, ENSG00000288721, CCND3, C6orf132, TRERF1, TBCC, RPL7L1, CNPY3, ENSG00000287825, ENSG00000231113, GNMT, PEX6, KLHDC3, MEA1, RRP36, CUL7, MRPL2, KLC4, CUL9, DNPH1, TTBK1,
ZNF318, ENSG00000287055, ABCC10, TJAP1, POLR1C, LRRC73, YIPF3, XPO5, POLH, VEGFA, AL136131.3, LOC124901321, ENSG00000231881, SCIRT, SLC29A1, HSP90AB1, SLC35B2, NFKBIE, AARS2, CDC5L, SUPT3H, TNFRSF21, CD2AP, ENSG00000270761, EFHC1,
TRAM2, TRAM2-AS1, LOC730101, GSTA4, RN7SK, FBXO9, LOC128031835, ELOVL5, GCLC, TINAG, KIAA1586, ZNF451, RAB23, PRIM2, PTP4A1, AL135905.1, LOC128125822, PHF3, SCAT8, LMBRD1, FAM135A, FAM135A-AS1, SDHAF4, B3GAT2, MTO1,
EEF1A1, ENSG00000229862, SLC17A5, COX7A2, CDC50A, TMEM30A-DT, MYO6, IRAK1BP1, HMGN3, HMGN3-AS1, TTK, TENT5A, LINC02542, IBTK, UBE3D, DOP1A, PGM3, RWDD2A, CYB5R4, CEP162, NT5E, SNX14, SYNCRIP, ENSG00000271793, SNHG5,
ZNF292, LOC124901355, SLC35A1, ORC3, RARS2, AKIRIN2, RNGTT, ENSG00000280277, ENSG00000289931, PNRC1, PNRC1-DT, PM20D2, PM20D2-AS1, MDN1, MAP3K7, UFL1, ENSG00000233797, NDUFAF4, KLHL32, MMS22L, MIR2113HG, FBXL4, PNISR, ENSG00000228506, ASCC3,
ENSG00000260000, HACE1, ENSG00000271099, LIN28B, LIN28B-AS1, ENSG00000290011, ATG5, ENSG00000289020, LINC02532, CD24, BEND3, SEC63, ENSG00000272476, SNX3, ENSG00000286562, AFG1L, ENSG00000287044, FOXO3, ARMC2, SESN1, CEP57L1, CD164, AL359711.2, SMPD2, PPIL6,
ZBTB24, ZBTB24-DT, FIG4, AK9, LOC105377940, CDK19, AMD1, GTF3C6, RPF2, SLC16A10, SLC60A2, SLC60A2-DT, FYN, TUBE1, FAM229B, ENSG00000236347, MARCKS, ENSG00000289198, HDAC2, ENSG00000228624, NT5DC1, LOC124901385, DSE, TSPYL4, RWDD1,
ENSG00000289304, KPNA5, GOPC, NUS1, ENSG00000289372, CEP85L, MCM9, AL137009.1, FAM184A, HSF2, SERINC1, PKIB, ENSG00000279114, HDDC2, NCOA7, HINT3, TRMT11, ECHDC1, AL034349.1, ARHGAP18, L3MBTL3, EPB41L2, AKAP7, ARG1, MED23,
ENPP3, ENPP1, VNN3P, RPS12, SLC18B1, TBPL1, LOC128092253, HBS1L, LOC124901405, MTFR2, BCLAF1, LOC124901408, IFNGR1, TNFAIP3, ENSG00000237499, PERP, ARFGEF3, HEBP2, ENSG00000215878, ENSG00000234147, VTA1, NMBR, ENSG00000237494, ADGRG6, PEX3,
ADAT2, RNA5SP221, FUCA2, LTV1, SF3B5, EPM2A, AL023806.1, FBXO30, EPM2A-DT, SHPRH, RAB32, AL138916.1, SASH1, TAB2, PPIL4, LATS1, LOC645967, PCMT1, RAET1K, ULBP3, MTHFD1L, DCPH1, RMND1, CCDC170, FBXO5,
AL080276.2, MTRF1L, SCAF8, TFB1M, ARID1B, ZDHHC14, AL117344.2, SNX9, SERAC1, GTF2H5, TMEM181, DYNLT1, EZR, EZR-AS1, AL627422.2, RSPH3, TAGAP-AS1, SOD2, WTAP, ACAT2, SOD2-OT1, IGF2R, LPAL2, AL109933.1, MAP3K4,
MAP3K4-AS1, PACRG, PRKN, QKI, ENSG00000270419, SFT2D1, LOC100289495, MPC1, ENSG00000261420, CEP43, Z94721.1, ENSG00000272980, Z94721.3, CCR6, AL121935.2, AL353747.2, UNC93A, ENSG00000289838, LINC01558, AFDN, AL606970.1, WDR27, C6orf120, ENSG00000285733, PHF10,
AL354892.1, AL354892.2, ERMARD, DYNLT2, LINC00574, LINC00242, FAM120B, TBP, PDCD2, LOC105375118, DNAAF5, PRKAR1B, SUN1, GET4, COX19, CYP2W1, AC073957.1, GPR146, GPER1, TMEM184A, PSMG3, PSMG3-AS1, ELFN1-AS1, MAD1L1, NUDT1,
MRM2, ENSG00000286192, SNX8, EIF3B, CHST12, IQCE, LOC107986760, TTYH3, RN7SKP130, ENSG00000283991, AC072054.1, FOXK1, AP5Z1, RNF216P1, RBAK, RBAK-RBAKDN, WIPI2, TNRC18, ENSG00000290091, LINC02983, FBXL18, FSCN1, RNF216, ENSG00000235944, ENSG00000291099,
RN7SL556P, AIMP2, PMS2, EIF2AK1, AC004895.1, USP42, CYTH3, FAM220A, SMIM10L3, DAGLB, KDELR2, ZDHHC4, ZNF853, ZNF316, ENSG00000290835, RPA3, UMAD1, ENSG00000283549, GLCCI1, ENSG00000233108, COXFA4, AC007029.1, PHF14, TMEM106B, ARL4A,
CRPPA, ANKMY2, BZW2, TSPAN13, AHR, LOC101927609, ENSG00000283321, SNX13, ENSG00000279048, POLR1F, TOMM7, ENSG00000286703, SNHG26, KLHL7, ENSG00000230658, MALSU1, IGF2BP3, CCDC126, OSBPL3, CYCS, LOC100506236, ENSG00000288962, NFE2L3, CBX3, HNRNPA2B1,
SNX10, SNX10-AS1, HOXA4, HOXA5, CPVL, CHN2, AC004593.2, ENSG00000235669, ENSG00000227014, PLEKHA8, ZNRF2, NOD1, GGCT, GARS1, ENSG00000196295, AC018637.1, LSM5, KBTBD2, FKBP9, NT5C3A, NPSR1-AS1, SEPTIN7, SEPTIN7-DT, EEPD1, MATCAP2,
ANLN, EPDR1, STARD3NL, VPS41, YAE1-DT, YAE1, CDK13, ENSG00000259826, ENSG00000290065, C7orf25, PSMA2, MRPL32, ENSG00000256646, STK17A, COA1, BLVRA, MRPS24, UBE2D4, POLR2J4, ENSG00000273432, ENSG00000290872, LINC00957, ENSG00000285596, ENSG00000290758, POLM,
POLD2, YKT6, NUDCD3, NPC1L1, DDX56, TMED4, AC004938.2, OGDH, PPIA, H2AZ2, PURB, AC004854.2, CCM2, ENSG00000290107, SEPTIN7P2, ENSG00000291208, IGFBP1, HUS1, FIGNL1, ENSG00000290114, DDC, SEC61G, SEC61G-DT, EGFR-AS1, ENSG00000280890,
VOPP1, ZNF713, ENSG00000249773, MRPS17, NIPSNAP2, CCT6A, PSPH, SUMF2, ZNF273, ENSG00000282381, ZNF92, CCT6P1, LINC03006, CCT6A2P, ENSG00000272693, GUSB, ASL, TPST1, LINC00174, LINC03011, RABGEF1P1, KCTD7, ENSG00000284461, LOC100996437, ENSG00000289015,
RABGEF1, AC027644.3, ENSG00000289177, GTF2IRD1P1, TMEM248, SBDS, TYW1, ENSG00000291153, PMS2P4, POM121, AC211476.2, TRIM50, BAZ1B, BCL7B, TBL2, MLXIPL, VPS37D, BUD23, DNAJC30, ABHD11, CLDN4, LIMK1, EIF4H, RFC2, CLIP2,
ENSG00000287815, GTF2I, ENSG00000277072, ENSG00000289346, ENSG00000290833, RCC1L, ENSG00000242073, POM121C, PMS2P3, HIP1, TMEM120A, STYXL1, MDH2, YWHAG, LINC03009, CCDC146, ENSG00000214439, ENSG00000291121, PTPN12, RSBN1L, APTR, PHTF2, TMEM60, MAGI2-AS3, DMTF1,
DMTF1-AS1, TMEM243, ABCB4, ABCB1, RUNDC3B, DBF4, SLC25A40, ADAM22, STEAP1, STEAP2, STEAP2-AS1, CLDN12, ENSG00000273299, CDK14, AC002456.1, FZD1, MTERF1, LOC112267986, AKAP9, CYP51A1, CYP51A1-AS1, CHCHD4P1, FAM133B, CDK6, CDK6-AS1,
VPS50, BET1, CASD1, SGCE, PEG10, SLC25A13, DLX6, ASNS, LMTK2, TECPR1, KPNA7, ARPC1A, ENSG00000284292, LOC105375421, ARPC1B, PDAP1, BUD31, PTCD1, CPSF4, ATP5MF, ATP5MF-PTCD1, ZNF789, ZNF394, ZNF655, ENSG00000272647,
ZSCAN25, CYP3A43, TRIM4, GJC3, AC004522.3, AZGP1, AC004522.4, ZKSCAN1, ZSCAN21, ZNF3, COPS6, MCM7, AP4M1, MBLAC1, AC073842.2, LAMTOR4, ENSG00000288976, PVRIG, CASTOR3P, ZCWPW1, MEPCE, AGFG2, GNB2, GIGYF1, POP7,
EPO, EPHB4, SRRT, ACHE, SERPINE1, VGF, PLOD3, ZNHIT1, FIS1, ENSG00000232445, CUX1, SH2B2, PRKRIP1, ENSG00000290830, ALKBH4, LRWD1, MIR5090, POLR2J3-UPK3BL2, POLR2J3, FAM185A, AC105052.5, FBXL13, ARMC10, DPY19L2P2, DNAJC2,
PSMC2, RELN, ENSG00000228393, SRPK2, PUS7, EFCAB10, ATXN7L1, NAMPT, NAMPT-AS1, HBP1, CBLL1, CBLL1-AS1, DLD, LAMB1, PNPLA8, DNAJB9, THAP5, IMMP2L, RNA5SP237, DOCK4, ZNF277, IFRD1, LOC128031837, ENSG00000288640, TMEM168,
SMIM30, ENSG00000289630, MET, ENSG00000004866, ST7-OT4, ST7-AS1, ENSG00000273596, ENSG00000275359, ENSG00000277583, ENSG00000288635, LSM8, TSPAN12, ING3, FAM3C, CADPS2, NDUFA5, ZNF800, ARF5, RBM28, RNU7-27P, HILPDA, HILPDA-AS1, ENSG00000273184, METTL2B, CALU,
TNPO3, TPI1P2, AC011005.4, AHCYL2, STRIP2, NRF1, AC078846.1, TMEM209, SSMEM1, MEST, COPG2, AC234644.2, LINC-PINT, CHCHD3, RNU6-92P, EXOC4, AKR1B1, CALD1, AGBL3, AC083870.1, CYREN, AC083862.3, WDR91, NUP205, STMP1,
CREB3L2, ZC3HAV1L, UBN2, LUC7L2, FMC1, FMC1-LUC7L2, KDM7A, KDM7A-DT, SLC37A3, NDUFB2, NDUFB2-AS1, MRPS33, SSBP1, WEE2-AS1, GSTK1, CASP2, ENSG00000231840, ZYX, FAM131B-AS2, TPK1, CNTNAP2, CUL1, AC005229.4, EZH2, RNY3,
PDIA4, ZNF786, ZNF398, ZNF783, ENSG00000288997, ZNF767P, ZNF862, ATP6V0E2, ATP6V0E2-AS1, ACTR3C, LRRC61, ENSG00000188707, REPIN1, LOC728743, ABCB8, AC010973.1, CDK5, SLC4A2, LOC128092247, ABCF2, ABCF2-H2BK1, GALNT11, KMT2C, LINC01003, XRCC2,
ACTR3B, ENSG00000289146, HTR5A, RBM33, RBM33-DT, AC009403.2, SHH, LMBR1, NOM1, ENSG00000243479, ENSG00000229365, UBE3C, DNAJB6, ENSG00000233038, MIR5707, NCAPG2, ESYT2, DYNC2I1, AC004863.1, ZNF596, ENSG00000223508, AC004908.2, FBXO25, TDRP, ERICH1,
CLN8, KBTBD11-OT1, MCPH1, MCPH1-DT, AGPAT5, ENSG00000249898, DEFB1, PRAG1, ERI1, ENSG00000248538, ENSG00000253695, PINX1, FAM167A, ENSG00000269954, LOC105379242, GATA4, NEIL2, CTSB, ENSG00000255144, FAM86B2, LONRF1, DLC1, MICU3, ENSG00000289225, VPS37A,
CNOT7, SLC7A2, MTUS1, MTUS1-DT, FGL1, PCM1, ASAH1, PSD3, SH2D4A, INTS10, ATP6V1B2, NPM2, REEP4, POLR3D, MIR320A, SLC39A14, PPP3CC, SORBS3, PDLIM2, ENSG00000248235, CCAR2, BIN3, RHOBTB2, TNFRSF10B, TNFRSF10B-AS1,
CHILL1, LOC254896, ENSG00000284956, CHMP7, R3HCC1, ENTPD4, ENSG00000253390, NKX3-1, DOCK5, KCTD9, CDCA2, PPP2R2A, BNIP3L, SDAD1P1, DPYSL2, TRIM35, PTK2B, EPHX2, CLU, PBK, LOC100130612, ZNF395, AC025871.2, FZD3, EXTL3,
EXTL3-AS1, KIF13B, LEPROTL1, ENSG00000289334, DCTN6, GSR, UBXN8, PPP2CB, WRN, PURG, POFUT3, MAK16, TTI2, SNORD13, ZNF703, ERLIN2, LOC102723701, PLPBP, BRF2, RAB11FIP1, EIF4EBP1, ASH2L, RNU6-323P, NSD3, AC087623.2,
LINC03042, ADAM9, TM2D2, AC087518.1, GOLGA7, GINS4, GPAT4, ENSG00000253133, KAT6A, ENSG00000271938, ENSG00000289603, AP3M2, AC103724.3, IKBKB, IKBKB-DT, POLB, VDAC3, SLC20A2, SMIM19, THAP1, ENSG00000286837, RNF170, HOOK3, MIR4469, POMK,
SPIDR, CEBPD, UBE2V2, ENSG00000286878, PCMTD1, ENSG00000228801, RB1CC1, ENSG00000288818, OPRK1, ATP6V1H, TCEA1, LYPLA1, MRPL15, TGS1, TMEM68, RPS20, SNORD54, ENSG00000253603, CHCHD7, PLAG1, BPNT2, UBXN2B, SDCBP, NSMAF, CA8,
RAB2A, ENSG00000251396, ASPH, MIR4470, GGH, YTHDF3, ENSG00000270673, ARMC1, AC084082.1, CRH, RRS1, RRS1-DT, MYBL1, VCPIP1, C8orf44-SGK3, SGK3, ENSG00000245910, PPP1R42, CSPP1, COPS5, ARFGEF1, ARFGEF1-DT, LACTB2, XKR9, ENSG00000285579,
RDH10, RPL7, RDH10-AS1, AC111149.2, STAU2, UBE2W, ENSG00000258677, ENSG00000286113, ELOC, TMEM70, GDAP1, AC103952.1, HNF4G, AC062004.1, HEY1, LINC01607, LOC124901966, MRPS28, MIR5708, ZBTB10, FABP5, ENSG00000254027, ZFAND1, CHMP4C, SNX16,
LINC02235, E2F5, ENSG00000260493, AC011773.1, RBIS, CA13, ENSG00000258256, WWP1, WWP1-AS1, CPNE3, RMDN1, NBN, CALB1, TMEM64, OTUD6B, OTUD6B-AS1, RBM12B, RBM12B-DT, RBM12B-AS1, TMEM67, PDP1, MIR378D2HG, MIR378D2, VIRMA, VIRMA-DT,
NDUFAF6, TP53INP1, PLEKHF2, CFAP418, CFAP418-AS1, MTERF3, PTDSS1, MTDH, AP002982.2, LAPTM4B, POP1, RIDA, NIPAL2, COX6C, AC105328.1, FBXO43, POLR2K, SPAG1, RNF19A, ANKRD46, PABPC1, YWHAZ, ZNF706, RRM2B, ENSG00000246263,
UBR5, KLF10, LOC101927245, ENSG00000253669, AZIN1, ENSG00000253320, ENSG00000289653, ATP6V1C1, AP003550.1, CTHRC1, SLC25A32, DCAF13, ENSG00000253477, ENSG00000285982, LRP12, ENSG00000251003, EIF3E, EMC2, NUDCD1, ENY2, SYBU, ENSG00000248050, EIF3H, UTP23, EXT1,
MAL2, DSCC1, SNTB1, ENSG00000272502, AC068228.3, C8orf76, ATAD2, FBXO32, KLHL38, FAM91A1, TMEM65, NDUFB9, TATDN1, MTSS1, NSMCE2, WASHC5, TRIB1, ENSG00000253438, CASC11, MYC, CYRIB, ENSG00000253720, ASAP1, EFR3A, PHF20L1,
ST3GAL1, ENSG00000261220, ENSG00000289050, ENSG00000289405, AC083843.2, LINC02055, TRAPPC9, CHRAC1, AGO2, ENSG00000280303, PTK2, DENND3, DENND3-AS1, TSNARE1, AC134682.1, THEM6, LNCOC1, AC108002.1, LY6S-AS1, ZFP41, ENSG00000264668, GLI4, MINCR, ZNF696, ENSG00000272172,
TOP1MT, RHPN1-AS1, RHPN1, ZC3H3, RN7SKP175, AC067930.8, EEF1D, TIGD5, ZNF623, SCRIB, PUF60, ENSG00000287222, AC234917.1, EPPK1, PLEC, EXOSC4, AC109322.1, ENSG00000290230, GPAA1, CYC1, SHARPIN, MAF1, HGH1, MROH1, HSF1,
BOP1, DGAT1, FBXL6, SLC52A2, ADCK5, CPSF1, AC233992.3, SLC39A4, TONSL, ZFTRAF1, AC084125.1, KIFC2, TMEM276-ZFTRAF1, TMEM276, SLC33A2, C8orf82, ARHGAP39, ZNF34, ZNF517, ZNF7, C8orf33, KANK1, LOC124902108, PUM3, ENSG00000289552,
RFX3, ENSG00000232104, ENSG00000288963, PLPP6, CDC37L1, CDC37L1-DT, AK3, AL353151.2, RCL1, JAK2, PLGRKT, CD274, RIC1, INCR1, ERMP1, BRD10, MIR4665, UHRF2, GLDC, MAHAC, LINC02851, AL354707.1, KDM4C, DMAC1, LURAP1L-AS1,
NFIB, SNAPC3, PSIP1, CCDC171, HAUS6, PLIN2, RPS6, MTAP, ENSG00000264545, CDKN2B, CAAP1, IFT74, IFT74-AS1, C9orf72, RIGI, TOPORS, TZMP1, ENSG00000288684, NDUFB6, APTX, DNAJA1, B4GALT1-AS1, B4GALT1, CHMP5, BAG1,
NFX1, NOL6, UBE2R2, UBAP2, ENSG00000288949, DCAF12, UBAP1, DNAI1, FAM219A, RPP25L, GALT, ENSG00000258728, IL11RA, VCP, CCDC107, RMRP, ARHGEF39, CA9, GBA2, RGP1, TMEM8B, HINT2, RECK, RNF38, AL512604.3,
EBLN3P, ZCCHC7, LOC105376034, GRHPR, ZBTB5, POLR1E, TOMM5, ENSG00000256966, TRMT10B, SLC25A51, ALDH1B1, ENSG00000176007, ENSG00000243085, ENSG00000180071, ENSG00000204860, FRG1HP, LOC105376060, ENSG00000184523, AL512625.2, PABIR1, FXN, PTAR1, KLF9, ENSG00000289159, CEMIP2,
ZFAND5, ENSG00000288865, C9orf40, ENSG00000203321, NMRK1, OSTF1, GCNT1, VPS13A, VPS13A-AS1, GNAQ, CEP78, ENSG00000289440, PSAT1, TLE4, TLE1, TLE1-DT, FRMD3, IDNK, UBQLN1, UBQLN1-AS1, KIF27, QNG1, HNRNPK, RMI1, AGTPBP1,
NAA35, ISCA1, CTSL, CKS2, SECISBP2, ENSG00000289123, NFIL3, ENSG00000233081, SPTLC1, IARS1, CENPP, NOL8, BICD2, ZNF484, NINJ1, FAM120A, FAM120AOS, ENSG00000289031, PTPDC1, MIRLET7A1HG, ZNF169, LINC02603, AOPEP, AL157936.1, MIR6081,
ENSG00000158169, PTCH1, AL161729.1, AL354861.3, ERCC6L2-AS1, ERCC6L2, SLC35D2, ZNF367, AL133477.2, CDC14B, PRXL2C, ZNF510, ZNF782, CTSV, AL590705.1, ENSG00000254483, SUGT1P4-STRA6LP, TDRD7, AL512590.3, TSTD2, NCBP1, XPA, KRT18P13, TRMO, AL499604.1,
ANP32B, TRIM14, CORO2A, MIR6854, SEC61B, ALG2, AL359710.1, NR4A3, STX17, ENSG00000255145, ERP44, INVS, TEX10, MSANTD3, PLPPR1, ZNF189, MRPL50, SMC2, NIPSNAP3A, NIPSNAP3B, ABCA1, AL359182.1, SLC44A1, FSD1L, ENSG00000279609,
CTNNAL1, TMEM245, EPB41L4B, PTPN3, PALM2AKAP2, TXN, ECPAS, ZNF483, UGCG, SUSD1, ENSG00000225513, PTBP3, KIAA1958, ENSG00000230185, SNX30, ZNF883, ENSG00000291094, ZFP37, SLC31A2, PRPF4, CDC26, RNF183, HDHD3, POLE3, C9orf43,
RGS3, ENSG00000227482, KIF12, ATP6V1G1, TMEM268, TRIM32, ASTN2, CDK5RAP2, MEGF9, FBXW2, B3GALT9, C5, CNTRL, RAB14, STOM, LOC102723324, DAB2IP, TTLL11, LHX6, PDCL, RC3H2, RABGAP1, ENSG00000286718, STRBP, DENND1A,
NEK6, NR5A1, NR6A1, RPL35, ARPC5L, ENSG00000289285, GOLGA1, RABEPK, GAPVD1, MAPKAP1, ENSG00000229582, AL356309.1, AL161731.1, ZBTB34, ANGPTL2, SLC2A8, ZNF79, LRSAM1, RPL12, NIBAN2, STXBP1, TTC16, PTRH1, TOR2A, FPGS,
PIP5KL1, DPM2, EEIG1, PTGES2, PTGES2-DT, CIZ1, GOLGA2, SWI5, TRUB2, COQ4, SLC27A4, CERCAM, ODF2, GLE1, SPTAN1, LOC101929270, SET, ENSG00000234705, PKN3, ZDHHC12, ENSG00000223478, ZER1, TBC1D13, ENDOG, LRRC8A,
KYAT1, PHYHD1, NUP188, DOLK, SH3GLB2, CRAT, PTPA, AL161785.2, ENSG00000204055, IER5L, AL353803.2, LOC124900275, NTMT1, TOR1B, TOR1A, C9orf78, USP20, FNBP1, AL136141.1, FUBP3, EXOSC2, ABL1, NUP214, FAM78A, ENSG00000289000,
PRRC2B, POMT1, UCK1, PRRT1B, MED27, SETX, TTF1, BARHL1, GTF3C4, DDX31, AK8, SPACA9, GFI1B, GTF3C5, LOC105376306, RALGDS, SURF6, SURF4, STKLD1, REXO4, SLC2A6, ADAMTSL2, FAM163B, VAV2, BRD3OS,
WDR5, ENSG00000273249, RNU6ATAC, LINC02247, RXRA, PPP1R26, MRPS2, PIERCE1, CAMSAP1, ENSG00000238058, TMEM250, DNLZ, SNAPC4, PMPCA, ENTR1, SEC16A, C9orf163, SNHG7, CCDC183, RABL6, CCDC183-AS1, AJM1, PHPT1, ENSG00000288873, TRAF2,
MIR4479, FBXW5, C8G, ENSG00000148362, NPDC1, AL807752.3, MAN1B1, MAN1B1-DT, LRRC26, MIR3621, SSNA1, ANAPC2, TPRN, SLC34A3, TUBB4B, STPG3, NELFB, PNPLA7, MRPL41, ZMYND19, CACNA1B, GTPBP6, PPP2R3B, AL732314.6, SLC25A6,
ENSG00000169093, P2RY8, AKAP17A, ARSF, TBL1X, ENSG00000225076, CLCN4, HCCS, HCCS-DT, ENSG00000289959, TCEANC, GEMIN8, ASB9, PIGA, CLTRN, ENSG00000285602, CA5BP1, AP1S2, CTPS2, SYAP1, TXLNG, RBBP7, SCML1, PPEF1, MAP7D2,
RPS6KA3, PRDX4, SAT1, SAT1-DT, LOC127933115, CXorf58, APOO, KLHL15, PDK3, POLA1, GK, DYNLT3, TSPAN7, MID1IP1, AF241728.2, ENSG00000238123, AL592164.2, BCOR, MED14, ENSG00000234636, USP9X, DDX3X, CASK, MAOA, ENSG00000236751,
KRABD4, RP2, JADE3, UBA1, CDK16, ZNF81, SLC38A5, FTSJ1, EBP, ENSG00000286268, TBC1D25, RBM3, AC115618.1, WDR13, WAS, PQBP1, TIMM17B, PIM2, PRICKLE3, SYP, CCDC22, USP27X-DT, USP27X, CLCN5, TSPYL2,
KANTR, AL591212.1, KDM5C, SMC1A, RIBC1, HUWE1, TSR2, GNL3L, PFKFB1, VCF2, MAGEH1, MIR4536-2, MIR4536-1, RRAGB, SPIN3, FAAH2, SPIN4, LINC01278, YIPF6, ENSG00000289038, EFNB1, SNX12, GJB1, ZMYM3, NONO,
RHOG2P, OGT, PIN4, RPS4X, JPX, ENSG00000274430, ENSG00000276784, UPRT, PGK1, ATP7A, ENSG00000248503, CHM, DIAPH2, TIMM8A, BTK, RPL36A, RPL36A-HNRNPH2, GLA, HNRNPH2, ARMCX6, ARMCX3, ARMCX5, ARMCX5-GPRASP2, AL035427.1, AL035427.2,
BEX1, TCEAL4, TCEAL1, MORF4L2, ENSG00000231154, SERPINA7, RNF128, TBC1D8B, NXT2, ALG13, LINC01285, LONRF3, SLC25A5, SLC25A5-AS1, STEEP1, SOWAHD, RPL39, LOC107985694, RNF113A, NDUFA1, NKAP, ENSG00000101883, NKAPP1, CUL4B, MCTS1,
C1GALT1C1, THOC2, XIAP, STAG2, ENSG00000232412, UTP14A, ZNF280C, RAP2C, MBNL3, ENSG00000232068, PHF6, PABIR3, RBMX, FMR1, FMR1-AS1, ENSG00000274086, EOLA1, ENSG00000241489, EOLA1-DT, EOLA2, EOLA2-DT, NSDHL, CETN2, BCAP31, PLXNB3,
IDH3G, SSR4, TMEM187, FLNA, EMD, RPL10, AC245140.2, LAGE3, IKBKG, G6PD, DKC1, FUNDC2, ZFY, PRKY, ENSG00000289826, ENSG00000231988, DDX3Y, EIF1AY, TTTY10

Transcription factor: MLX (MAX dimerization protein MLX)
